GO term: regulation of bacterial-type flagellum assembly
Species: Escherichia coli K-12
Database: Gene Ontology annotations
Description: Any process that modulates the frequency, rate or extent of bacterial-type flagellum assembly.
Identifier: GO:1902208
Synonyms: regulation of bacterial flagellum assembly
Parent terms: is a regulation of cell projection assembly; is a regulation of organelle assembly
Regulates: regulates bacterial-type flagellum assembly
Child terms with annotated genes: negative regulation of bacterial-type flagellum assembly (3); positive regulation of bacterial-type flagellum assembly (3)
Aspect: biological process
Evidence codes: IEA electronic annotation

Genes annotated directly (2):
- flhC (DNA-binding transcriptional dual regulator FlhC): involved in, IEA
- flhD (DNA-binding transcriptional dual regulator FlhD): involved in, IEA

Further genes annotated to more specific terms (4):
bdm, dgcZ, fliT, ybjN
